Organism: Rattus norvegicus
Source: Wikipathways, Enrichment Map gene sets

Genes (10):
Aimp2 Cebpb Ephb2 Gclm Hmox1 Maf Mapk8 Nfe2l2 Nqo1 Prkca

Pathway: Transcriptional activation by Nfe2l2 in response to phytochemicals
Identifier: WP1280
